Compound: DIPHENYLUREA
Species: Homo sapiens
Database: Probes & Drugs

Targets (8):
- CDK9 (cyclin dependent kinase 9): biochemical pActivity 5.4
- EPHX2 (epoxide hydrolase 2): inhibitor; biochemical pActivity 6.4
- TP53 (tumor protein p53): biochemical pActivity 5.15
- SMN1 (survival of motor neuron 1, telomeric): biochemical pActivity 4.92
- EPHX1 (epoxide hydrolase 1): biochemical pActivity 5.92
- TSHR (thyroid stimulating hormone receptor): biochemical pActivity 4.4
- CLK4 (CDC like kinase 4): biochemical pActivity 5.1
- RORC (RAR related orphan receptor C): biochemical pActivity 5.45
